Drugs and their targets in the Therapeutic Target Database (DSigDB)
Organism: Homo sapiens
Each line gives the genes, then the name.

inhibitor of OPRK1 -> Dynorphins
inhibitor of OPRK1 -> Methobenzmorphan
inhibitor of OPRK1 -> Endomorphin 1
inhibitor of OPRK1, KCNH2 -> CHEMBL560667
inhibitor of OPRK1, OPRD1 -> CHEMBL52451
inhibitor of OPRK1, OPRD1 -> 6beta-naltrexol HCl
inhibitor of OPRK1, OPRD1 -> herkinorin
agonist of OPRK1, OPRD1 -> 3-Methyl-thiofentanyl
inhibitor of OPRK1, OPRD1 -> 6-desoxonaltrexone
inhibitor of OPRK1, OPRD1 -> (-)-cyclorphan
inhibitor of OPRK1, OPRD1 -> CHEMBL50594
agonist of OPRK1, OPRD1 -> Mefentanyl
inhibitor of OPRK1, OPRD1 -> CYCLORPHAN
inhibitor of OPRK1, OPRD1 -> butorphan
inhibitor of OPRK1, OPRD1 -> clocinnamox
inhibitor of OPRK1, OPRD1 -> CYCLAZOCINE
inhibitor of OPRK1, OPRD1 -> Salvinorin A
inhibitor of OPRK1, OPRD1 -> DAMGO
inhibitor of OPRK1, TACR1 -> Endomorphin 2
inhibitor of OPRL1 -> CHEMBL233494
inhibitor of OPRL1 -> CHEMBL437915
inhibitor of OPRL1 -> CHEMBL455289
inhibitor of OPRL1 -> CHEMBL556388
inhibitor of OPRL1 -> CHEMBL228793
inhibitor of OPRL1 -> CHEMBL403807
inhibitor of OPRL1 -> CHEMBL384755
inhibitor of OPRL1 -> CHEMBL233493
inhibitor of OPRL1 -> CHEMBL233323
inhibitor of OPRL1 -> CHEMBL505873
inhibitor of OPRL1 -> CHEMBL510117
inhibitor of OPRL1 -> CHEMBL234581
inhibitor of OPRL1 -> CHEMBL1162357
inhibitor of OPRL1 -> CHEMBL408356
inhibitor of OPRL1 -> CHEMBL388123
inhibitor of OPRL1 -> CHEMBL526333
inhibitor of OPRL1 -> CHEMBL507653
inhibitor of OPRL1 -> CHEMBL230033
inhibitor of OPRL1 -> CHEMBL438383
inhibitor of OPRL1 -> CHEMBL404792
inhibitor of OPRL1 -> CHEMBL266191
